Relations of Homo sapiens PCDH10 in curated interaction databases, through Pathway Commons

PCDH10 interacts with ABI2 (IntAct) [PMID 24439376]; ARL1 (BioGRID) [PMID 35844135]; ARL14 (BioGRID) [PMID 35844135]; ARL17A (BioGRID) [PMID 33961781]; ARL17B (BioGRID) [PMID 33961781]; ARL5A (BioGRID) [PMID 35844135]; ATP1A3 (BioGRID) [PMID 33961781]; ATP6V0A2 (BioGRID) [PMID 33961781]; BET1 (BioGRID) [PMID 33961781]; BRK1 (IntAct) [PMID 24439376]; BTRC (BioGRID) [PMID 33961781]; CACNA1H (BioGRID) [PMID 33961781]; CFTR (IntAct) [PMID 36012204]; CISD2 (BioGRID) [PMID 33961781]; CYFIP1 (IntAct) [PMID 24439376]; DCAKD (BioGRID) [PMID 33961781]; DDHD2 (BioGRID) [PMID 33961781]; DLG4 (BioGRID) [PMID 23260144]; ERMP1 (BioGRID) [PMID 33961781]; FBXO45 (BioGRID) [PMID 33961781]; FBXW11 (BioGRID) [PMID 33961781]; FCGRT (IntAct/BioGRID) [PMID 28514442, 33961781]; FNDC3A (BioGRID) [PMID 33961781]; FNDC3B (BioGRID) [PMID 33961781]; FZR1 (BioGRID) [PMID 33306668].
PCDH10 interacts with HECTD1 (BioGRID) [PMID 33961781]; IFITM1 (BioGRID) [PMID 33961781]; IL3RA (BioGRID) [PMID 33961781]; KCNK3 (IntAct) [PMID 36012204]; LMAN2L (BioGRID) [PMID 33961781]; MAGI1 (BioGRID) [PMID 33961781]; MAPT (IntAct) [PMID 35063084]; MYADM (BioGRID) [PMID 33961781]; MYCBP2 (BioGRID) [PMID 33961781]; NCKAP1 (IntAct) [PMID 24439376]; NDC1 (BioGRID) [PMID 33961781]; NLGN1 (IntAct) [PMID 24439376]; NRSN1 (BioGRID) [PMID 33961781]; OCLN (BioGRID) [PMID 33961781]; PCDH12 (IntAct/BioGRID) [PMID 28514442, 33961781]; PCDH17 (IntAct) [PMID 24439376]; PCDHGB1 (IntAct/BioGRID) [PMID 28514442, 33961781]; PCDHGB2 (BioGRID) [PMID 33961781]; PCDHGB4 (IntAct/BioGRID) [PMID 28514442, 33961781]; PKN3 (BioGRID) [PMID 33961781]; PPP1R15B (BioGRID) [PMID 33961781]; PSMC2 (BioGRID) [PMID 23260144]; PTGIR (IntAct/BioGRID) [PMID 28514442, 33961781]; RAC3 (BioGRID) [PMID 31871319]; RAD23A (BioGRID) [PMID 23260144].
PCDH10 interacts with RHBDD1 (BioGRID) [PMID 33961781]; RNF123 (BioGRID) [PMID 29676528]; RNFT1 (BioGRID) [PMID 33961781]; RP2 (BioGRID) [PMID 33961781]; RPL23 (BioGRID) [PMID 33961781]; RYK (BioGRID) [PMID 33961781]; SIRT5 (BioGRID) [PMID 33961781]; SLC27A3 (BioGRID) [PMID 33961781]; SLC30A7 (BioGRID) [PMID 33961781]; SLC34A2 (IntAct/BioGRID) [PMID 28514442, 33961781]; SMIM5 (BioGRID) [PMID 33961781]; SPSB4 (BioGRID) [PMID 33961781]; SRC (BioGRID) [PMID 33961781]; TMEM130 (BioGRID) [PMID 33961781]; TMEM223 (BioGRID) [PMID 33961781]; TMEM30B (IntAct/BioGRID) [PMID 28514442, 33961781]; TMEM63B (BioGRID) [PMID 33961781]; TNIP2 (BioGRID) [PMID 27609421]; TRAF3 (BioGRID) [PMID 33961781]; TRIM26 (BioGRID) [PMID 33961781]; UPK2 (BioGRID) [PMID 33961781]; WASF1 (IntAct) [PMID 24439376].